Set: MP_ABNORMAL_CELL_CYCLE
Species: Mus musculus
Database: MSigDB 2026.2.Mm, Mammalian Phenotype Ontology
Description: failure to progress or abnormal progression through the stages of the cell cycle
Exact source: MP:0003077

Members (506):
1700028K03Rik, 1700102P08Rik, 4930447C04Rik, Abraxas2, Adad2, Ago4, Agpat1, Aifm1, Akap1, Akap9, Ankrd31, Ar, Aspm, Asz1, Atf7ip2, Atm, Atoh7, Atr, Aurka, Aurkb, B3gat3, B4galt1, Babam1, Bax, Bend2,
Birc5, Birc6, Bmi1, Brap, Brca1, Brca2, Brd2, Brdt, Brip1, Brme1, Brwd1, Bsg, Btrc, Bub1, Bub1b, Bub3, Bud31, Cacybp, Cbx7, Ccdc6, Ccna1, Ccnb1ip1, Ccnb3, Ccnc, Ccne2,
Ccnf, Ccp110, Cd79a, Cda, Cdc14a, Cdc20, Cdc23, Cdc25a, Cdc25b, Cdca8, Cdk2, Cdk4, Cdk5rap2, Cdkn1a, Cdkn2a, Cdkn2d, Cdx2, Cenpa, Cenpc1, Cenpe, Cenpv, Cep135, Cep250, Cep55, Cep57,
Cep63, Cga, Chd1, Chd2, Chek1, Chek2, Chfr, Chmp2b, Chtf18, Cimap3, Cirbp, Cks2, Clspn, Cnbd2, Cntd1, Col1a1, Cpap, Cpeb1, Crem, Crybb2, Ctcfl, Ctnnd1, Cul3, Cul4a, Cux2,
Cyp26b1, Dcaf17, Ddi2, Ddx11, Ddx4, Diaph3, Dicer1, Dido1, Dmc1, Dmrt1, Dmrtb1, Dmrtc2, Dna2, Dnmt3c, Dnmt3l, Dnttip1, Dph1, Dync1h1, E2f1, E2f3, E4f1, Ednrb, Eef1e1, Egr1, Egr4,
Ehd1, Eif4g3, Eif6, Eml1, En1, Ercc6l, Esco2, Ewsr1, Exo1, Faap20, Fanca, Fancc, Fancd2, Fancm, Fbxo38, Fbxo43, Fbxo47, Fbxo5, Figla, Fign, Fkbp6, Fmn2, Fmr1, Foxk1, Foxm1,
Fscn1, Fus, Fxn, Fzr1, Gadd45a, Gal3st1, Gcn1, Gdpd2, Gfi1, Gigyf2, Gja4, Glrx3, Gm38999, Gmnn, Gnl3, Gnpat, Gnrh1, Gnrhr, Gpr3, Gpx1, Grn, Gt(ROSA)26Sor, Gtsf1, H2-Oa, H2ax,
H3f3b, H3f4, Hadh, Hat1, Haus6, Hdac1, Henmt1, Hfm1, Hipk2, Hmgn1, Hmmr, Hnrnpa3, Hormad1, Hormad2, Hsf1, Hsf2, Hsf2bp, Hsf5, Hsp90aa1, Hspa2, Hspa4, Hspb1, Hspbp1, Hus1, Ift122,
Ift56, Igf2bp1, Ing1, Ing2, Itgb1, Jdp2, Jund, Kash5, Kat14, Kat8, Katnb1, Kctd19, Kdm5a, Kif18a, Kif20b, Kiss1r, Kl, Klf14, Kpna7, Lats1, Lats2, Lep, Lfng, Lig3, Lmna,
Lsm14b, Lzts1, M1ap, Mad1l1, Mad2l1, Mad2l1bp, Mad2l2, Mael, Mafb, Magoh, Majin, Map2, Map7, Marf1, Mbd4, Mcm2, Mcm3, Mcm4, Mcm8, Mcm9, Mcmdc2, Mcph1, Mdm2, Mdm4, Med1,
Mei1, Mei4, Meikin, Meiob, Meioc, Meiosin, Mgat2, Mideas, Mif, Mir202, Mis18a, Mlh1, Mlh3, Mnd1, Morc1, Morc2b, Mos, Mov10l1, Mre11a, Mrnip, Mrpl22, Mrpl3, Mrpl44, Mrps18c, Mrps22,
Msh4, Msh5, Mybl1, Nbn, Ncaph2, Ndc1, Ndrg3, Nedd4, Nek7, Nemp1, Nin, Nkapl, Nono, Nos2, Nos3, Npm1, Nppc, Npr2, Nr2c2, Nsmce2, Nupr1, Nusap1, Nxf2, Oga, Pabpc1l,
Parp1, Parp2, Patl2, Patz1, Pax3, Paxip1, Pcnt, Pde3a, Pds5a, Pds5b, Pfn1, Phactr4, Piwil1, Piwil2, Piwil4, Pkhd1, Pld6, Plk1, Plk2, Plk3, Plk4, Plrg1, Pml, Pms2, Polb,
Pold3, Pole3, Pole4, Poln, Ppp1cc, Ppp1r35, Ppp2r1b, Ppp5c, Prap1, Prdm9, Prdx1, Prickle1, Primpol, Prmt2, Prmt6, Prokr2, Prr19, Psma8, Psmc3ip, Psme3, Pth2, Ptpn6, Pttg1, Rad21, Rad21l,
Rad51ap2, Rad51c, Rae1, Ranbp1, Ranbp2, Ranbp9, Rasa3, Rb1, Rbbp8, Rbm14, Rbm3, Rbmxl2, Rbx1, Rec114, Rec8, Recql, Recql5, Redic1, Rel, Rif1, Rnf168, Rnf17, Rnf212, Rnf216, Rnf7,
Rorc, Rpl10l, Rpl24, Rpl29, Rps6, Rspo1, Rtel1, Sass6, Scai, Scarb1, Scmh1, Setd7, Setx, Sgo2a, Shcbp1l, Shoc1, Siah1a, Sin3b, Sirt1, Sirt2, Slc19a2, Slc25a31, Smarca1, Smc1a, Smc1b,
Snhg15, Spart, Spast, Spata22, Spdya, Spi1, Spidr, Spin1, Spo11, Spocd1, Sptbn1, Stag1, Stag3, Stat1, Stat5a, Stat5b, Stk11, Stra8, Stx2, Sun1, Swsap1, Syce1, Syce2, Syce3, Sycp1,
Sycp2, Sycp3, Syf2, Tacc3, Tafazzin, Tardbp, Tcfl5, Tdp2, Tdrd12, Tdrd5, Tdrd9, Tdrkh, Tent5b, Tent5c, Terb1, Terb2, Terc, Tesmin, Tet1, Tex11, Tex12, Tex14, Tex15, Tex19.1, Tgif1,
Thoc2, Tle6, Tmem216, Tmod3, Tmpo, Tmprss12, Tnfrsf18, Top3b, Top6bl, Topaz1, Topors, Tpp2, Tpx2, Trem2, Trim28, Trim41, Trip13, Trp53, Trp53bp1, Trp53bp2, Trp73, Tsc22d3, Tsg101, Tsn, Tspyl2,
Ttyh1, Tubg1, Tyk2, Uba3, Ubb, Ubc, Ube2b, Ube2j2, Ube2s, Ubr2, Uhmk1, Uimc1, Usp44, Vcp, Vrk1, Vsx2, Wdfy3, Wdr62, Wee1, Wnt6, Ythdc2, Ywhae, Zar1, Zar1l, Zc3hc1,
Zcchc8, Zcwpw1, Zfp541, Zfp830, Zmym3, Zswim7
